Disease: autosomal recessive progressive external ophthalmoplegia 1
Species: Xenopus laevis
Database: Alliance of Genome Resources disease annotations
Description: A chronic progressive external ophthalmoplegia that has material basis in homozygous or compound heterozygous mutation in the POLG gene on chromosome 15q26.1.
Identifier: DOID:0111522
Synonyms: PEOB1; progressive external ophthalmoplegia with mitochondrial dna deletions, autosomal recessive 1
Parent terms: is a Progressive External Ophthalmoplegia with Mitochondrial DNA Deletions, Autosomal Recessive
Evidence codes: IEA electronic annotation

Associated genes (1):
- polg.L (polymerase (DNA) gamma, catalytic subunit L homeolog): implicated via orthology, IEA based on POLG (Hsa)
